# CCUUCUC

Organism: Homo sapiens
Source: miEAA, miRBase Seed family mature

microRNAs (1):
hsa-miR-320a-5p
